# Endosteal sclerosis-cerebellar hypoplasia syndrome ORPHA:85186

Organism: Homo sapiens
Source: Enrichr library Orphanet Augmented 2021
Set type: genes associated with a disease
Resource: http://www.orphadata.org/

Genes (101):
ABCE1 ALKBH8 ANAPC1 ASCC3 BMS1 CAPRIN1 CDC23 CKAP5 CPSF3 CSE1L DARS2 DDX1 DDX31 DHX9 DLAT EIF2S1 EPRS1 FANCM FARSB FIGNL1 G3BP1 GART GEMIN5 GFM1 GFM2
GSTCD GTF3C3 GTF3C4 HEATR1 HSPA9 IARS1 IARS2 IDE INTS13 INTS7 IPO11 IPO5 IPO7 LARP4 LARS1 LARS2 LIN9 LRPPRC MAK16 MRPL19 MRPL3 MTREX NAA15 NAA35 NARS2
NCBP1 NDC1 NOC3L NOL10 NOL11 NUDCD1 NUP133 NUP155 NUP205 OGFOD1 ORC5 OTUD6B PARG PDCD11 POLA1 POLR1B POLR3B POP1 PPAT PSMD1 PUS7 RAD54B RARS1 RPF2 RRM1
SERBP1 SF3B3 SMARCAD1 SMC2 SUPT16H TARS1 TBCE TOMM70 TRUB1 TSLIG3A TSR1 TTC27 UMPS URB2 UTP14A UTP15 UTP20 WDHD1 WDR12 WDR3 WDR36 WDR43 WDR75 XPO5 XPOT
ZW10
